positive regulation of renal sodium excretion (GO:0035815)
Homo sapiens, miEAA, GO Annotations indirect mature

microRNAs (113):
hsa-miR-30b-3p, hsa-miR-4735-5p, hsa-miR-4649-3p, hsa-miR-4683, hsa-miR-940, hsa-miR-887-5p, hsa-miR-6783-3p, hsa-miR-4708-5p, hsa-miR-6785-5p, hsa-miR-6727-3p, hsa-miR-3116, hsa-miR-6499-3p, hsa-miR-608, hsa-miR-383-3p, hsa-miR-6808-5p, hsa-miR-6788-5p, hsa-miR-6134, hsa-miR-30c-2-3p, hsa-miR-4537, hsa-miR-6072, hsa-miR-3689b-3p, hsa-miR-6874-5p, hsa-miR-485-5p, hsa-miR-6746-5p, hsa-miR-197-5p,
hsa-miR-550a-5p, hsa-miR-4775, hsa-miR-944, hsa-miR-664a-5p, hsa-miR-6893-5p, hsa-miR-6513-5p, hsa-miR-3689a-3p, hsa-miR-6747-3p, hsa-miR-3149, hsa-miR-6791-3p, hsa-miR-550a-3-5p, hsa-miR-6861-5p, hsa-miR-1343-3p, hsa-miR-342-5p, hsa-miR-6890-5p, hsa-miR-6779-5p, hsa-miR-4478, hsa-miR-8070, hsa-miR-483-3p, hsa-miR-1228-3p, hsa-miR-6516-5p, hsa-miR-6851-5p, hsa-miR-6088, hsa-miR-4664-5p, hsa-miR-541-5p,
hsa-miR-1827, hsa-miR-3122, hsa-miR-6840-3p, hsa-miR-4728-5p, hsa-miR-7106-5p, hsa-miR-4633-3p, hsa-miR-320a-3p, hsa-miR-4327, hsa-miR-1976, hsa-miR-1292-3p, hsa-miR-3689c, hsa-miR-7977, hsa-miR-661, hsa-miR-6780a-5p, hsa-miR-1228-5p, hsa-miR-3913-5p, hsa-miR-4651, hsa-miR-5571-5p, hsa-miR-4701-5p, hsa-miR-6883-5p, hsa-miR-6771-5p, hsa-miR-6737-5p, hsa-miR-6852-5p, hsa-miR-143-3p, hsa-miR-4794,
hsa-miR-6807-5p, hsa-miR-1273h-5p, hsa-miR-6880-5p, hsa-miR-375-3p, hsa-miR-3929, hsa-miR-590-3p, hsa-miR-450a-1-3p, hsa-miR-7160-5p, hsa-miR-665, hsa-miR-5186, hsa-miR-1247-3p, hsa-miR-6131, hsa-miR-4722-5p, hsa-miR-6884-5p, hsa-miR-6891-3p, hsa-miR-455-3p, hsa-miR-149-3p, hsa-miR-4722-3p, hsa-miR-7846-3p, hsa-miR-6829-3p, hsa-miR-5692a, hsa-miR-6765-3p, hsa-miR-3689d, hsa-miR-3132, hsa-miR-6819-5p,
hsa-miR-6812-5p, hsa-miR-124-3p, hsa-miR-1229-5p, hsa-miR-6799-5p, hsa-miR-30c-1-3p, hsa-miR-1271-3p, hsa-miR-939-3p, hsa-miR-6742-3p, hsa-miR-6747-5p, hsa-miR-4770, hsa-miR-660-3p, hsa-miR-3663-5p, hsa-miR-6500-5p
